Organism: Homo sapiens
Source: ChEA3 tissue library, osteoblast
Content: genes co-expressed with the factor in samples of this tissue

Co-expressed genes (300):
NOG, PPP1R2C, HBZP1, RASD2, TLNRD1, BRD9, ID1, SIPA1L3, RPL26P3, CST5, FAM110A, SLX1B, AC009065.1, REXO1, NKX2-8, AC007919.18, SLC35F3, MAMSTR, PBX4, SSTR1, CAPN15, IL17RE, TGFA, CYCSP39, GATA2,
UCN2, FRMD3, TFPI2, VAT1L, DLL4, HS3ST3A1, PSG5, GAPDHP67, LGMNP1, REN, TOR4A, ADRA1D, RPS3AP50, KRT8P18, GAPDHP40, CHTF18, RP11-424C20.2, GNAZ, MT1B, MED15, SNRPGP2, MT1X, RPL12P26, LMNB2, RP11-159J3.1,
NOP56P1, HSPA9P1, PROB1, GOT2P2, PRSS1, EPOR, FAM167A, MT1M, CLDN4, HELZ2, CGA, SINHCAFP3, MTCO1P2, PSG4, EPN1, CTD-2410N18.5, CACTIN, MRPS36P1, DMRT2, ZC3H4, GAL, PSG8, TRNP1, SPHKAP, TMEM252,
RP11-302M6.4, ACTBP2, TRIM55, TMA16P1, DGKZ, RPS6KA4, LRRC38, HMGA1P1, RSPO4, RP11-831H9.11, PSPC1P2, ZNF804A, RP11-134F2.7, EIF4EP3, CPXCR1, HMGB1P42, TRAT1, LMF2, OGFR, HIC1, RP11-77K12.1, YBX1P6, AVP, CASP3P1, MIMS3P,
NDUFB11P1, RP1-232L24.2, RPS26P56, TRBV11-3, ABHD17AP9, CBX1P4, CTD-2533G20.1, HNRNPA1P2, HNRNPCL4, LCE2B, OR10G5P, PRR13P4, RP11-170N16.1, RP11-434D2.11, RP11-583F24.6, RP11-598O12.1, RP5-984P4.1, RPL12P48, RPL21P47, RPL30P10, RPL35AP15, SAPCD2P2, TMEM161BP1, ZNF92P2, LINC00265-3P,
C2orf69P2, CHCHD3P2, HSPD1P15, KB-1090H4.2, LA16C-3G11.7, PSG11, AC096579.13, DOCK2, SLC2A4RG, RP11-333A23.2, SNRPEP2, SNCG, DYNLL1P6, RP11-262M14.2, RP11-451F20.1, EIF4A1P4, CH17-12M21.1, RP11-46D6.4, CNN2P4, NCOR2, SAP25, ACTBP9, RPSAP63, KRT19P1, RP11-325O24.5,
C21orf58, RP11-618P17.4, WTAPP1, PHF5AP1, EEF1A1P1, GRK2, KIRREL3, SCAF1, RAD51L3-RFFL, PSG6, RCC2P5, OR1A2, PPM1F, CRABP2, SERPINB7, UHRF1, PSG7, RAP1GAP2, EEF1GP1, CCND3, SST, ZNF710, LIMS4, SLC25A5P1, KYNUP1,
WNK4, RAB3B, SUCLA2P1, AC022182.2, GOT2P3, MMP1, RP11-457D20.1, TFAP2A, PSG10P, RP11-805F19.4, MEMO1P3, RP11-18B16.1, CSNK1G2, STK24P1, SACK1G, IQCJ-SCHIP1, TBX2, TELO2, RP11-461G12.2, RP3-337H4.6, HSP90AA6P, TRHDE, ACTBP8, CTC-360G5.8, CRISP3,
MTND1P35, RP11-466J24.1, TERT, ATP5F1EP2, HNRNPA1P26, KIF18B, NRBF2P1, RPSAP53, PHRF1, IVL, RP11-169K16.8, FZR1, PRSS3, LLGL1, RP11-345J13.1, ATP5PDP1, CNN2P1, TMED10P2, HOXD13, RPS8P10, EIF2S2P4, PDAP1, ISL1, RANBP3, LCE2A,
RP11-64K7.1, AC019097.7, RPS26P43, OR1L3, FXYD5, HOXC11, CGB1, ACTG1P12, DLX2, PARP4P2, CTB-50L17.10, TAGLN3, RPL5P8, PTBP1P, CUL1P1, PIAS4, NOS3, SLC22A31, GPR4, POTEJ, HAUS5, DAMA-236L13.20, RP11-107F6.4, CFAP95, CIDEB,
HMGB1P47, RP11-983G14.3, LDHAP3, NT5C3AP1, RPL39P5, CSNK1E, HNRNPKP2, PKMYT1, PFN1, LYPD3, NPM1P22, RP11-8J23.1, SERPINH1P1, RP11-22B23.1, WDR90, RP11-815N9.2, NTF6G, RP1-203P18.1, RP11-393N4.2, PRSS3P5, AKAP4, LTK, GLRXP3, RP11-175E9.2, RP11-665C16.9,
TBC1D10B, GNB2, GARIN5B, MTND4P12, PSRC1, TMUB1, NFKBID, RP11-339A7.1, RPS15P5, DNAAF5, AL021546.6, RP11-12M9.4, RP11-158N24.1, RPS3AP39, MEX3D, RFLNB, TCF3, FOXR1, E2F4, CNTROB, HNRNPUL1, GTPBP3, MKNK2P1, KIAA2013, AKT1

Transcription factor: LYL1 (LYL1 basic helix-loop-helix family member)
